Disease: autosomal recessive intellectual developmental disorder 27
Species: Xenopus tropicalis
Database: Alliance of Genome Resources disease annotations
Description: An autosomal recessive intellectual developmental disorder that has material basis in homozygous mutation in the LINS gene (LINS1) on chromosome 15q26.
Identifier: DOID:0081193
Synonyms: INTELLECTUAL DISABILITY, AUTOSOMAL RECESSIVE 27; LINS1-related condition; mental retardation, autosomal recessive 27; MRT27
Parent terms: is a autosomal recessive intellectual developmental disorder
Evidence codes: IEA electronic annotation

Associated genes (1):
- lins1 (lines homolog 1): implicated via orthology, IEA based on LINS1 (Hsa)
